Organism: Homo sapiens
Source: ChEA3 tissue library, fibroblast
Content: genes co-expressed with the factor in samples of this tissue

Co-expressed genes (300):
RPL29, RPL18, SLC25A6, ENTPD6, SGTA, LRFN4, HSF1, STUB1, ARL6IP4, CAPN1, INTS5, SLC25A39, CDC34, FPGS, ATAD3A, EIF3G, MCRS1, RPLP0, RPS5, NELFB, E2F4, TTLL12, FBXW5, CCDC124, PES1,
PPP5C, TMEM115, TRABD, ADISSP, RPUSD1, MZT2B, DGKZ, SNAPC2, EEF1D, TAF6, TRAF7, ADRM1, SCRIB, TNIP2, NADK, FSCN1, HOMER3, PPP1R14B, CSNK1G2, BTBD2, HMGA1, GNB2, MED16, DVL1, SMARCB1,
AUP1, TWF2, CHMP1A, GTPBP6, SLC39A1, SLC75A1, RPL8, TBL3, GPS1, ARF5, AAMP, SCYL1, TMUB1, INTS1, TCF3, MRPS2, TRMT1, ZNF205, IMPDH2, RNF126, MRPL12, PUF60, MAF1, NFKBIL1, MRPS34,
KLF16, CDC37, ARAF, USF2, AXIN1, KEAP1, VPS4A, LMAN2, TSC22D4, EGLN2, MRPL4, CARM1, SSNA1, PRCC, GIPC1, MRPL23, HMG20B, PWWP2B, UBTD1, FAAP100, PHETA1, ARMC6, MAP2K2, UBALD1, MRPL37,
PRMT1, SENP3, GPX1, KCTD17, CRAT, POLDIP2, PGLS, PPP4C, TUBB3, VARS1, RPL7A, IL17RC, SMG5, SURF4, LYPLA2, NR2F6, GPAA1, CORO1B, MCRIP1, FLII, CIZ1, POLRMT, RNH1, ASMTL, IMPDH1,
RPL10A, RARG, PSMD3, IKBKG, SCAF1, RPS19BP1, RAB1B, BOP1, SHMT2, MAZ, PNPLA6, CCT7, DEXI, IRAK1, STARD3, CAPN15, XKR8, TRIM28, ZNF524, TRIP6, RPS2P5, PYGO2, CYBA, SLC4A2, RACK1,
PYCR1, RPS15, FASTK, SHARPIN, TELO2, DOHH, KDELR1, TRAP1, LMF2, SPINDOC, RBM42, SLC52A2, TAB1, SND1, GAS2L1, STRN4, ZBTB45, ADAM15, TMEM250, ISOC2, RPL35, PFKL, DDX54, SRM, APH1A,
AP2A1, TPD52L2, ERF, RAB34, TBC1D10B, CPTP, ZNF358, RPL19, MOGS, PPP6R1, XAB2, GUCD1, EVA1B, POLD2, PTOV1, SIGMAR1, TSPAN17, PPAN, SCAP, TP53I13, SORBS3, FAM174C, GRK6, ZYX, PKN1,
CNPPD1, ATP13A2, CACTIN, TIGD5, SDF4, EMD, FZR1, MMP17, BSG, PPM1G, AC012314.1, AC012314.2, AC012314.3, AC012314.4, AC012314.5, AC012314.6, RAC3, NACC1, THOP1, GET3, ARHGDIA, DDX49, STK25, SLC35B2, UBA1,
POR, SNTA1, TMEM240, DYNC2I2, DOK1, TRIR, UBXN6, MTA1, TSSC4, INF2, TPRN, PFN1, PPP1CA, NAB2, BIN1, GRINA, PRXL2B, CHTF8, DRAP1, WDR18, SNRPA, RBM15B, EEF1G, SF3B4, TSPAN4,
BAD, PCBP1, RPS10, ZNF865, ENDOG, NECTIN2, SHISA5, VPS51, CD276, SRSF9, P3H3, TSR3, HGS, ATG4B, PSKH1, SLC2A4RG, FBXL19, REXO1, REXO4, PPDPF, APEH, TOP1MT, VPS37C, ELK1, TMEM256-PLSCR3,
ST6GALNAC6, MGAT1, CCDC86, EEF2, ALDH4A1, NPM3, AGAP3, EIF3D, CDC42EP1, RABL6, RPL11, CD2BP2, MAP7D1, TRMT61A, SLC66A2, GRK2, TUBB4B, LRRC45, CCDC61, RNF31, ETV4, CTU2, CPSF1, TRPC4AP, SLC33A2

Transcription factor: THAP4 (THAP domain containing 4)
